Organism: Homo sapiens
Source: Enrichr library DisGeNET
Set type: genes associated with a disease
Resource: https://www.disgenet.org

Genes (31):
- DISC1 (DISC1 scaffold protein)
- BICC1 (BicC family RNA binding protein 1)
- MC4R (melanocortin 4 receptor)
- RAC1 (Rac family small GTPase 1)
- PITX3 (paired like homeodomain 3)
- COMT (catechol-O-methyltransferase)
- OPRK1 (opioid receptor kappa 1)
- ANK3 (ankyrin 3)
- CRHR2 (corticotropin releasing hormone receptor 2)
- KCNK2 (potassium two pore domain channel subfamily K member 2)
- DRD2 (dopamine receptor D2)
- PDIA2 (protein disulfide isomerase family A member 2)
- CCR6 (C-C motif chemokine receptor 6)
- MBNL1 (muscleblind like splicing regulator 1)
- CRHR1 (corticotropin releasing hormone receptor 1)
- GJA1 (gap junction protein alpha 1)
- SLC1A3 (solute carrier family 1 member 3)
- CNR1 (cannabinoid receptor 1)
- SLC6A4 (solute carrier family 6 member 4)
- SLC6A3 (solute carrier family 6 member 3)
- MAPK1 (mitogen-activated protein kinase 1)
- PADI1 (peptidyl arginine deiminase 1)
- SETDB1 (SET domain bifurcated histone lysine methyltransferase 1)
- CCR7 (C-C motif chemokine receptor 7)
- HTR1A (5-hydroxytryptamine receptor 1A)
- CRH (corticotropin releasing hormone)
- ATP1A3 (ATPase Na+/K+ transporting subunit alpha 3)
- P4HB (prolyl 4-hydroxylase subunit beta)
- CACNA1C (calcium voltage-gated channel subunit alpha1 C)
- IDO1 (indoleamine 2,3-dioxygenase 1)
- SLC17A7 (solute carrier family 17 member 7)

Gene set: Anhedonia
